Transcription factor: ZNF484 (zinc finger protein 484)
Species: Homo sapiens
Database: ChEA3 tissue library, lymphatic
Content: genes co-expressed with the factor in samples of this tissue

Co-expressed genes (300):
ZNF782, KCNV1, SHPRH, SETX, AKAP9, POFUT3, RGPD8, POU5F2, ZNF460, NHLRC2, GADL1, CHD9, RP11-9J18.1, RP11-484L7.2, TMEM14EP, DPP8, RP11-176H8.1, GDAP2, BLTP1, AC008072.1, UBR1, DENND4A, LHFPL5, CCDC7, RGR,
ATAD2B, TAS2R30, ZNF407, ALG11, HTN3, TRIP11, SRBD1, IREB2, FRYL, VPS13B, FER, ZNF451, BIRC6, VPS13C, AKAP10, ZNF141, ZNF670-ZNF695, USP45, ZBED6, TBCK, FGF13, FBXL4, XRN1, SMAD2, CFL1P1,
PATE4, TRAPPC11, HEATR5B, AKR1B15, PATE2, DDX6, ZNF292, LRRTM4, OLA1P3, INTS6, REV3L, INVS, CEP350, PDS5B, RP11-182I10.2, MKLN1, TMPPE, BRWD1, CDKL1, SLF2, RP11-455G16.1, BRD10, USP34, TECRL, ADGB,
VCPIP1, DDHD1, ZNF268, MED23, CYB5R4, ATF7IP, IGFL2, MYCBP2, MACF1, JMJD1C, CHRM5, TAMM41, TCP11L1, EPPIN, ZNF66, USF3, ASH1L, RICTOR, AQR, HELZ, LINC02898, EFCAB3, PHF3, EPS15P1, ZNF441,
MYLK3, VPS13D, DOP1A, SCAF11, RP11-274B21.1, APC, KAT7, RP11-99A14.1, USP37, ZNF562, AC012513.4, RRP8, ZNF808, TBC1D5, CCDC169, RUFY2, ZNF773, KMT2C, NPAT, ZNF180, LNPEP, VTI1A, TUT7, ZNF85, ZNF233,
ZNF770, PIK3C3, HEATR6, ZNF776, PDE6A, GS1-124K5.2, CCDC83, PPIP5K2, RALGAPA1, RP11-386I23.1, PHC3, ASB4, ZNF879, MAS1, NPAP1, UBE3D, ASCC3, SHC4, MTRNR2L1, ZNF543, ODCP, TNRC6B, AL023806.1, AC092881.1, SPATA1,
CLDN20, PGBD2, ZNF619, MTBP, AL109923.1, ZNF644, MAPK8, RO60, RP5-867C24.1, TTC34, EBLN2, TRAF6, PRDM7, TIGD1, AC063976.7, MON2, CENPC, ZNF510, SLC5A12, ANKRD12, WFDC11, WASHC4, KIAA0825, CHIC1, PCNX4,
ZNF37A, SUCLG2P4, IFT88, OPRM1, ATP5MGL, ZNF654, ZNF573, GPATCH2, TRDMT1, PLEKHD1, FOXL2NB, SPATA17, AGO3, SPICE1, SLC30A7, PDE12, ZNF430, MGA, RP5-1049G16.4, SLC14A2, ALMS1, NUTM2G, ZBTB20, VPS50, PHIP,
ATP5PDP4, IQCF3, UTY, SULT1C5P, DNAJB14, DCLRE1C, SCAPER, RPL7L1P10, ZNF236, AC024560.3, TASOR, ATM, RP11-226E21.4, SHOC1, KRABD5, ZNF493, GVINP1, ZNF148, HYKK, SPRTN, AC073333.1, ZNF33B, UTRN, FAM181B, TET2,
MEGF11, GUF1, ATR, HCFC2, ATE1, STK31, FAM151B, ATP9B, NEK1, RP11-536C10.3, MYO9A, CEP135, CRYBB2P1, NOPCHAP1, INPP4A, RP11-307A17.2, PSEN1, TM4SF20, EFCAB13, DELEC1, AC159540.14, BTAF1, KMT2E, CDH8, ANKRD36,
ZNF695, CHP2, CLASP2, ZNF708, ARFGEF1, RP11-438J1.1, INTU, ZNF471, ZNF490, GPR83, ZNF100, MINAR2, RAD54L2, SIKE1, ZNF415P1, DIP2B, ZNF721, FARP2, NIPAL3, CAPS2, SIMC1, CHD2, CDK4P1, PIBF1, SPIN3,
ZNF501, GALR1, RAB11FIP1P1, CRLF3, RP5-1000K24.2, C4orf36, ZNF445, SPG11, AP5M1, CA6, ZNF652, ZNF480, MAML2, ZNF221, SON, NCOA3, ZNF506, AC008565.1, ZNF790, RPS4XP5, ZNF845, AC069063.2, NBAS, TRAPPC8, NCOR1
